Organism: Mus musculus
Source: Alliance of Genome Resources curated wild-type expression
Aspect: anatomical structure

Genes expressed here (2):
- F3 (coagulation factor III, tissue factor): (TS15, immunohistochemistry) PMID:8686734
- Scpep1 (serine carboxypeptidase 1): (TS15, immunohistochemistry) PMID:16461364

Structure: esophageal region epithelium
Identifier: EMAPA:16702
Parent terms: is a foregut epithelium; part of esophageal region
